Organism: Mus musculus
Source: Alliance of Genome Resources curated wild-type expression
Aspect: anatomical structure

Genes expressed here (17):
- Ackr1 (atypical chemokine receptor 1): (TS20, immunohistochemistry) PMID:11444905; (TS21, immunohistochemistry) PMID:11444905
- Acvr1b (activin A receptor, type 1B): (TS20, RNA in situ) PMID:7577669
- Atp6v1b1 (ATPase, H+ transporting, lysosomal V1 subunit B1): (TS23, RNA in situ) PMID:21267068
- Atp6v1h (ATPase, H+ transporting, lysosomal V1 subunit H): (TS23, RNA in situ) PMID:21267068
- Atxn7 (ataxin 7): (TS23, RNA in situ) PMID:21267068
- Ccl2 (C-C motif chemokine ligand 2): (TS23, RNA in situ) PMID:21267068
- Cntn2 (contactin 2): (TS25, immunohistochemistry) PMID:8089271; (TS23, immunohistochemistry) PMID:8089271
- Dnajb5 (DnaJ heat shock protein family (Hsp40) member B5): (TS23, RNA in situ) PMID:21267068
- Fzd8 (frizzled class receptor 8): (TS19, RNA in situ) PMID:18364260
- Gpc1 (glypican 1): (TS21, immunohistochemistry) PMID:9438425
- Lrrtm1 (leucine rich repeat transmembrane neuronal 1): (TS23, RNA in situ) PMID:21267068
- Mcm2 (minichromosome maintenance complex component 2): (TS23, RNA in situ) PMID:21267068
- Ncam1 (neural cell adhesion molecule 1): (TS20, immunohistochemistry) PMID:20668191
- Ntn3 (netrin 3): (TS22, immunohistochemistry) PMID:11231084
- Palm (paralemmin): (TS23, RNA in situ) PMID:21267068
- Prnp (prion protein): (TS24, RNA in situ) PMID:1353438
- Prph (peripherin): (TS19, immunohistochemistry) PMID:12889066; (TS26, immunohistochemistry) PMID:12889066

Structure: central nervous system nerve
Identifier: EMAPA:17263
Parent terms: is a nerve; part of central nervous system
